# Centrosome

Organism: Homo sapiens
Source: Harmonizome dataset COMPARTMENTS Curated Protein Localization Evidence Scores 2025
Set type: cellular component
Association: protein-cellular component associations by integrating evidence from manual literature curation
Measurement: association by literature curation

A structure comprised of a core structure (in most organisms, a pair of centrioles) and peripheral material from which a microtubule-based structure, such as a spindle apparatus, is organized. Centrosomes occur close to the nucleus during interphase in many eukaryotic cells, though in animal cells it changes continually during the cell-division cycle. (Gene Ontology, GO_0005813)

Genes (589):
LUZP1, KIF23, CCDC38, UVRAG, PLK1, PLK3, PLK2, PDE4DIP, MAD1L1, HEPACAM2, KIF24, BRCA2, TUBG1, CEP55, CEP126, CHD4, ZFYVE26, ERC1, CCT5, PARD6A, RPGR, CSNK1D, PPP2R3C, CEP97, RITA1,
CCDC85B, POC5, SIRT2, CCT8, CCT4, CTNNB1, RABL2B, TCP1, FAM184A, CYLD, CTDP1, USP50, ATF5, HAUS8, HAUS6, HAUS4, HAUS5, HAUS2, HAUS3, SLC16A1, FAM110A, CEP76, PPP1R35, SASS6, CDC27,
PPP1R12A, CEP95, ZFYVE19, SCLT1, CKAP2L, CDC14A, CDC25B, ENKD1, CEP70, CEP78, USP33, CCDC28B, GSK3B, TESK1, LIMK2, CIB1, FLCN, DCAF12, WRN, KLHL22, MASTL, LCK, FAM161A, NUMA1, IQCB1,
BLOC1S2, EXOC4, DCLRE1B, CFAP53, TP53, CEP41, PSEN2, PSEN1, MKS1, CLASP1, GIT1, KAT2B, KAT2A, DYRK3, CEP44, GEN1, MIB1, KIAA0586, CEP135, CHEK1, TEX9, DDX11, CDKL5, MVB12A, CSAG1,
DDX3X, C2CD3, SSNA1, CDK1, CDK6, PRKCA, NINL, ILK, RABEP2, BRSK2, PLEKHA7, FBXW11, DYNLRB1, PKHD1, SPATC1, SGO1, H2AX, CENATAC, DCAF1, ECPAS, RTRAF, ENTR1, HASPIN, TENT5C, SPOUT1,
KIF13A, UNC119, CEP89, PROC, TBC1D31, RTTN, RAD18, BCCIP, TUBGCP3, TUBGCP6, DYNC2I2, CUL3, PJA2, CEP63, NPM1, USP20, ARHGEF7, MAPRE1, DTL, DNM2, CCDC116, CCDC112, ANKRD26, MZT1, ALS2,
CCDC146, NME7, SPICE1, CCDC61, DYNC1H1, CCNB2, CCNB1, CEP295, IFT140, NDRG1, CETN2, GNAI3, IFT20, CCDC15, CCDC18, KIZ, BBS4, BBS7, NPHP4, CLIP1, GNAI2, CCDC81, CETN1, DZANK1, CDK5RAP3,
WRAP73, CDC16, VPS4A, VPS4B, ESPL1, PPP2R5A, CUL7, DCTN4, ALPK1, PRKACB, EFHC1, DYNC1LI2, DYNC1LI1, PROSER3, RRP7A, ROCK2, DYNC1I2, B9D1, MPHOSPH9, ALPK3, ARL3, DCTN6, DCTN1, CCP110, PCNA,
DCTN3, CNTROB, CCDC22, ARL2, LRRC49, LRRC45, CSNK1A1, XRCC2, RAB6C, B9D2, TMEM67, NUP62, SSX2IP, RPGRIP1L, TPGS1, RAD51D, MPLKIP, DYNC2LI1, SPAST, HSPA1B, MAP3K11, MARK4, DHX9, BCL2L1, NCKAP5L,
HNRNPU, ARL2BP, MZT2A, ODF2L, POC1A, TTLL10, KIFC3, POC1B, CEP120, CCDC57, PRKAR2A, CALM3, CALM1, KIAA1217, RAP1GAP2, HSF1, ALMS1, NFS1, TBCD, CALM2, DYNLL1, DYNLL2, TTC19, OBSL1, PRKAR2B,
ACTR1A, HSPA1A, TTC12, ACTR1B, CCDC77, DISC1, RAB8A, STOX1, BOD1, IFT88, MAP10, CCSAP, TBCCD1, SKI, CCDC8, CADPS2, IST1, DCTN5, HYLS1, RNF19A, CEP112, FANCE, NDE1, KEAP1, RILPL1,
FBXL7, RILPL2, NEK1, SDCCAG8, TEK, CDK2, ZNF12, CTSC, OLA1, HNMT, SNCG, RAB11FIP5, RAB11FIP3, UBL4A, BBS1, MAPKAPK2, PTPN20, ZNF322, AKAP9, TUBE1, CETN3, LRRC7, DCTN2, ATM, RLBP1,
AHI1, E2F1, CDK5RAP2, GNAI1, RRAGD, WDR35, BBS9, NFE2L2, CHODL, PPP1R42, PLEKHG6, TRIM69, RAB11A, TNKS2, CCDC13, TAPT1, CCDC14, LHCGR, AUNIP, ITGB6, PRKCQ, SLC1A4, AK5, TUBGCP2, TUBGCP4,
TUBGCP5, SORBS1, TGIF2, NIN, CEP162, AK6, CAPN7, PCNT, AKNA, JADE1, STX1B, TSEN2, CEP164, UBN1, MAP1S, ALDOB, CD2AP, LRIF1, AAAS, EEF1AKMT3, TRAPPC14, DYNC2I1, BICDL1, CABCOCO1, CEP20,
LINC02610, ILRUN, SLF1, SLC18A2, PCLAF, PSMB5, DLGAP5, CEP43, PPP4R3B, PATJ, MARCHF7, CPAP, CCDC92, STK24, CTNNBL1, NR0B1, WDR13, C2CD5, CEP131, IFT43, IL1RN, LRRCC1, MYOF, STIL, CEP128,
DTX4, CYTH4, BRSK1, USP9X, PODXL, CAPRIN2, RAPGEF6, PACSIN2, CNTRL, SKA3, SKA1, CEP85, NDC80, ANKS1B, WDR62, SLC25A2, KIF5B, DYSF, CCDC66, CDC42BPG, MCM3, CCDC42, KLHL12, CDKL2, KIFAP3,
GPSM2, FBF1, TRIM32, HOXB4, CLIC4, SPAG9, SPAG5, CFAP58, LEO1, TCEA2, HARBI1, SMAD7, RBM39, STAP1, NAA40, CTAG2, PPP4R2, DZIP1, IL4R, FLOT1, EXOC7, CENPU, RPP25, SPPL2B, ITGB1BP1,
NAA11, GPAA1, MISP, ACTR8, HIPK1, HDAC6, RUVBL2, KIF2A, NLRC5, NLRC3, RGS14, MZT2B, UXT, CEP57, SMAD4, RASSF7, CHD3, TTC8, MPG, CEP350, TRAF5, CEP72, PSMA1, UBR4, CCNF,
CCNO, FNIP2, MKKS, ZMYND10, VPS37A, ANKRD7, PIK3R5, RABL6, PAFAH1B1, CSPP1, ZBTB1, CEP170, BCAS2, CD86, ZBED1, ZBED6, KRT18, KCTD1, PXK, UPF3B, YTHDF2, ZNF365, DBH, AXIN2, ACADS,
RABGAP1, KIF15, GLE1, NUDT21, CCDC88B, HMBOX1, AURKA, GPR174, DCAF13, NEK2, HMMR, NEK6, EYA3, TMEM63A, RAB3IP, KIF3A, APEX1, CEP152, CDC45, KIF3B, ODF2, DRD4, RIC8B, CNTLN, SNAP29,
CKAP5, CKAP2, CEP19, PIBF1, FLII, FSD1, PBOV1, MFAP1, OFD1, PAX2, CRMP1, HORMAD2, RGCC, CEP290, TNKS, TTC39A, DIS3L, EPS8L2, CROCC, DENND1C, TCHP, KIAA0753, DDHD2, DCDC2, SFR1,
FRMD8, NEDD1, DPF2, PDZD2, NIT2, SEC14L2, MAMLD1, KIF25, KIF20B, TACC3, HOOK2, PLAG1, KHDC3L, PKN2, WDR90, SAXO6, TAF1D, LATS2, CRTAC1, IVL, PCGF5, PLK4, TTI2, CEP250, KLHL4,
RAB23, ARHGEF10, SLAIN2, RAPSN, HAUS1, BIRC7, ITSN2, KNSTRN, TRAT1, SERINC5, POLR3H, HAUS7, CALML3, CCDC88A, NDEL1, CEP83, PCM1, KIF2C, CROCC2, KIF2B, RANBP1, BICD2, CEP57L1, DYNLRB2, IFT25,
SAC3D1, IFT80, CEP85L, TUBG2, MECP2, CCDC88C, AURKB, AURKC, CEP192, HOOK3, HOOK1, CEP295NL, BICD1, SPATC1L

Link: http://amigo.geneontology.org/amigo/term/GO:0005813
